Organism: Homo sapiens
Source: miEAA, miRPathDB Reactome mature

microRNAs (11):
hsa-miR-1-3p, hsa-miR-124-3p, hsa-miR-126-3p, hsa-miR-138-5p, hsa-miR-145-5p, hsa-miR-155-5p, hsa-miR-203a-3p, hsa-miR-29a-3p, hsa-miR-29b-3p, hsa-miR-3691-5p, hsa-miR-615-3p

microRNA set: Cell-Cell communication
